# Daaaa

Organism: Caenorhabditis elegans
Source: Alliance of Genome Resources curated wild-type expression

Embryonic cell of pedigree Daaaa.

Genes expressed here (4):
- hlh-1 (Myoblast determination protein 1 homolog): (Nematoda Life Stage, RNA in situ) PMID:7607073
- fkh-2 (Forkhead box protein fkh-2): (Nematoda Life Stage, in situ reporter) PMID:11044397
- pha-1 (F-box domain-containing protein;FTH domain-containing protein): (Nematoda Life Stage, in situ reporter) PMID:7607088
- pes-1 (Forkhead box protein pes-1): (Nematoda Life Stage, in situ reporter) PMID:8162851

Identifier: WBbt:0006146
Parent terms: is a body wall muscle cell from D lineage; is a embryonic cell; is a VLL muscle
